GO term: structural constituent of cytoskeleton
Species: Candida dubliniensis CD36
Database: Gene Ontology annotations
Description: The action of a molecule that contributes to the structural integrity of a cytoskeletal structure.
Identifier: GO:0005200
Parent terms: is a structural molecule activity
Aspect: molecular function
Evidence codes: IEA electronic annotation

Genes annotated directly (1):
- TUB1 (alpha-tubulin): enables, IEA
